Elevated urinary homogentisic acid
Homo sapiens, Human Phenotype Ontology gene annotations

An increased amount of homogentisic acid in the urine.

Identifier: HP:0033704
Parent terms: is a Elevated urinary monocarboxylic acid level

Genes with this phenotype in their diseases (1):
- HGD (homogentisate 1,2-dioxygenase): Alkaptonuria (ORPHA:56, very frequent); alkaptonuria (OMIM:203500, 58/58)
